# GABAPENTIN ENACARBIL

Organism: Homo sapiens
Source: DGIdb

Targets (27):
- CACNA1A (calcium voltage-gated channel subunit alpha1 A): modulator; ChEMBL
- CACNA1B (calcium voltage-gated channel subunit alpha1 B): modulator; ChEMBL, TdgClinicalTrial
- CACNA1C (calcium voltage-gated channel subunit alpha1 C): modulator; ChEMBL
- CACNA1D (calcium voltage-gated channel subunit alpha1 D): modulator; ChEMBL
- CACNA1E (calcium voltage-gated channel subunit alpha1 E): modulator; ChEMBL
- CACNA1F (calcium voltage-gated channel subunit alpha1 F): modulator; ChEMBL
- CACNA1G (calcium voltage-gated channel subunit alpha1 G): modulator; ChEMBL
- CACNA1H (calcium voltage-gated channel subunit alpha1 H): modulator; ChEMBL
- CACNA1I (calcium voltage-gated channel subunit alpha1 I): modulator; ChEMBL
- CACNA1S (calcium voltage-gated channel subunit alpha1 S): modulator; ChEMBL
- CACNA2D1 (calcium voltage-gated channel auxiliary subunit alpha2delta 1): modulator; ChEMBL, TdgClinicalTrial
- CACNA2D2 (calcium voltage-gated channel auxiliary subunit alpha2delta 2): modulator; ChEMBL, TdgClinicalTrial
- CACNA2D3 (calcium voltage-gated channel auxiliary subunit alpha2delta 3): modulator; ChEMBL
- CACNA2D4 (calcium voltage-gated channel auxiliary subunit alpha2delta 4): modulator; ChEMBL
- CACNB1 (calcium voltage-gated channel auxiliary subunit beta 1): modulator; ChEMBL
- CACNB2 (calcium voltage-gated channel auxiliary subunit beta 2): modulator; ChEMBL
- CACNB3 (calcium voltage-gated channel auxiliary subunit beta 3): modulator; ChEMBL
- CACNB4 (calcium voltage-gated channel auxiliary subunit beta 4): modulator; ChEMBL
- CACNG1 (calcium voltage-gated channel auxiliary subunit gamma 1): modulator; ChEMBL
- CACNG2 (calcium voltage-gated channel auxiliary subunit gamma 2): modulator; ChEMBL
- CACNG3 (calcium voltage-gated channel auxiliary subunit gamma 3): modulator; ChEMBL
- CACNG4 (calcium voltage-gated channel auxiliary subunit gamma 4): modulator; ChEMBL
- CACNG5 (calcium voltage-gated channel auxiliary subunit gamma 5): modulator; ChEMBL
- CACNG6 (calcium voltage-gated channel auxiliary subunit gamma 6): modulator; ChEMBL
- CACNG7 (calcium voltage-gated channel auxiliary subunit gamma 7): modulator; ChEMBL
- CACNG8 (calcium voltage-gated channel auxiliary subunit gamma 8): modulator; ChEMBL
- SLC5A6 (solute carrier family 5 member 6): TTD
